GO term: porphobilinogen synthase activity
Species: Mus musculus
Database: Gene Ontology annotations
Description: Catalysis of the reaction: 2 5-aminolevulinate = 2 H2O + H+ + porphobilinogen.
Identifier: GO:0004655
Synonyms: aminolevulinate dehydratase activity; delta-aminolevulinic acid dehydratase activity
Parent terms: is a hydro-lyase activity
Aspect: molecular function
Evidence codes: IBA biological aspect of ancestor; IDA direct assay; IEA electronic annotation; IMP mutant phenotype; ISO sequence orthology; ISS sequence or structural similarity

Genes annotated directly (1):
- Alad (aminolevulinate, delta-, dehydratase): enables, IDA PMID:14050799; IDA (part of heme A biosynthetic process) PMID:14050799; IDA (part of heme B biosynthetic process) PMID:14050799; IDA PMID:4959158; 7 more
